membrane depolarization
Rattus norvegicus, Gene Ontology annotations

The process in which membrane potential decreases with respect to its steady-state potential, usually from negative potential to a more positive potential. For example, the initial depolarization during the rising phase of an action potential is in the direction from the negative steady-state resting potential towards the positive membrane potential that will be the peak of the action potential.

Identifier: GO:0051899
Parent terms: is a regulation of membrane potential
Child terms with annotated genes: mitochondrial depolarization (8); membrane depolarization during action potential (27)
Aspect: biological process
Evidence codes: IBA biological aspect of ancestor; IDA direct assay; IEA electronic annotation; IEP expression pattern; IMP mutant phenotype; ISO sequence orthology; ISS sequence or structural similarity; TAS traceable author statement

Genes annotated directly (21):
- Adora2a (adenosine A2a receptor): involved in, IMP PMID:16644907
- Asic3 (acid sensing ion channel subunit 3): involved in, IDA PMID:11120882; ISO
- Chrna10 (cholinergic receptor nicotinic alpha 10 subunit): involved in, IBA; IEA; ISO
- Chrna4 (cholinergic receptor nicotinic alpha 4 subunit): acts upstream of or within, ISO | involved in, IBA; ISO
- Chrna6 (cholinergic receptor nicotinic alpha 6 subunit): acts upstream of or within, ISO | involved in, IBA
- Chrna9 (cholinergic receptor nicotinic alpha 9 subunit): involved in, IBA; IEA; ISO
- Chrnb2 (cholinergic receptor nicotinic beta 2 subunit): acts upstream of or within, ISO | involved in, IBA; ISO
- Cnga1 (cyclic nucleotide gated channel subunit alpha 1): involved in, IDA PMID:18048449; IEA
- Cnga2 (cyclic nucleotide gated channel subunit alpha 2): involved in, IDA PMID:1697649; IDA PMID:18048449; IEA
- Cnga3 (cyclic nucleotide gated channel subunit alpha 3): involved in, IEA
- Cngb1 (cyclic nucleotide gated channel subunit beta 1): involved in, IEA; ISO
- Edn1 (endothelin 1): involved in, IMP PMID:15655307
- Grm1 (glutamate metabotropic receptor 1): involved in, TAS PMID:12514208
- Jun (Jun proto-oncogene, AP-1 transcription factor subunit): involved in, IDA PMID:11571252
- Kmt2a (lysine methyltransferase 2A): involved in, IEP PMID:20211609
- P2rx7 (purinergic receptor P2X 7): involved in, IDA PMID:8614837; ISO
- Phox2b (paired-like homeobox 2b): involved in, IEP PMID:19036978
- Prkcz (protein kinase C, zeta): involved in, IMP PMID:15381257
- Scn3b (sodium voltage-gated channel beta subunit 3): involved in, IEA; ISO
- Scn5a (sodium voltage-gated channel alpha subunit 5): involved in, ISS; ISO
- Slc6a4 (solute carrier family 6 member 4): involved in, IDA PMID:14642278

Genes annotated directly: involved in, ISO (4):
- Chrna7 (cholinergic receptor nicotinic alpha 7 subunit)
- Scn1b (sodium voltage-gated channel beta subunit 1)
- P2rx4 (purinergic receptor P2X 4)
- Best2 (bestrophin 2)

Genes annotated directly: acts upstream of or within, ISO (7):
- Atp1a2 (ATPase Na+/K+ transporting subunit alpha 2)
- Atp1a3 (ATPase Na+/K+ transporting subunit alpha 3)
- Cacna1a (calcium voltage-gated channel subunit alpha1 A)
- Cacng2 (calcium voltage-gated channel auxiliary subunit gamma 2)
- Cav1 (caveolin 1)
- Grik1 (glutamate ionotropic receptor kainate type subunit 1)
- Park7 (Parkinsonism associated deglycase)

Genes annotated directly: involved in, IBA; ISO (4):
- Chrna2 (cholinergic receptor nicotinic alpha 2 subunit)
- Chrna3 (cholinergic receptor nicotinic alpha 3 subunit)
- Chrna5 (cholinergic receptor nicotinic alpha 5 subunit)
- Chrnb4 (cholinergic receptor nicotinic beta 4 subunit)

Genes annotated directly: involved in, IBA (6):
- Chrna1 (cholinergic receptor nicotinic alpha 1 subunit)
- Chrnb1 (cholinergic receptor nicotinic beta 1 subunit)
- Chrnd (cholinergic receptor nicotinic delta subunit)
- Chrnb3 (cholinergic receptor nicotinic beta 3 subunit)
- Chrng (cholinergic receptor nicotinic gamma subunit)
- Chrne (cholinergic receptor nicotinic epsilon subunit)

Complexes and other annotated entities (6):
- Neuronal nicotinic acetylcholine receptor complex, alpha3-alpha6-beta2-beta3: involved in, ISS
- Neuronal nicotinic acetylcholine receptor complex, alpha3-beta4: involved in, IDA PMID:15247319
- Neuronal nicotinic acetylcholine receptor complex, alpha7: involved in, IDA PMID:19176801
- Neuronal nicotinic acetylcholine receptor complex, alpha7-beta2: involved in, IDA PMID:19176801
- Neuronal nicotinic acetylcholine receptor complex, alpha9: involved in, IDA PMID:25193338
- Neuronal nicotinic acetylcholine receptor complex, alpha9-alpha10: involved in, IDA PMID:25193338

Further genes annotated to more specific terms (32):
Ank3 Atp5if1 Cacna1c Cacna1d Cacna1g Cacna1h Cacna1i Cacna2d1 Cacnb2 Camk2d Casp1 Cck Cdkn2a Col6a1 Hcn4 Kcnh2 Kcnq2 Kcnq3 Ppif Scn10a Scn11a Scn1a Scn2a Scn2b Scn3a
Scn4a Scn4b Scn8a Scn9a Sptbn4 Trpm4 Ywhah
